proteosome-associated autoinflammatory syndrome 2
Homo sapiens, Rat Genome Database disease ontology annotations

A proteasome-associated autoinflammatory syndrome that is characterized by severe inflammatory neutrophilic dermatitis, autoimmunity, and variable immunodeficiency and that has material basis in heterozygous mutation in the POMP gene on chromosome 13q12.

Identifier: DOID:0060914
Synonyms: POMP-RELATED CONDITION; PRAAS2
Parent terms: is a autosomal dominant disease; is a proteasome-associated autoinflammatory syndrome
Evidence codes: IAGP association of genotype and phenotype

Genes annotated directly (1):
- POMP (proteasome maturation protein): IAGP from OMIM; IAGP from ClinVar PMID:25741868; IAGP from ClinVar PMID:28492532
